Compound: moclobemide
Species: Homo sapiens
Database: DSigDB
Evidence: PubChem bioassay activity

Targets (3):
- ESR1 (estrogen receptor 1): Potency 10.5909 uM
- DRD3 (dopamine receptor D3)
- AR (androgen receptor): Potency 1.8834 uM; Potency 3.378 uM; Ratio Potency (uM) 4.59192 uM
